Organism: Sus scrofa
Source: miEAA, miRBase Seed family mature

microRNAs (1):
- ssc-miR-10382

microRNA set: CUGACCC
